Organism: Drosophila melanogaster
Source: Alliance of Genome Resources curated wild-type expression

Genes expressed here (9):
- ab (abrupt): (embryonic stage 11, RNA in situ) PMID:27840106; (embryonic stage 12, RNA in situ) PMID:27840106; 2 more
- Awh (Arrowhead): (embryonic stage 14, RNA in situ) PMID:27840106
- cas (castor): (embryonic stage 13, immunohistochemistry) PMID:18948419; (embryonic stage 14, immunohistochemistry) PMID:18948419; 2 more
- dati (datilografo): (larval stage, immunohistochemistry) PMID:18948419
- grh (grainy head): (embryonic stage 14, immunohistochemistry) PMID:18948419; (embryonic stage 13, immunohistochemistry) PMID:18948419; 3 more
- nab (nab): (embryonic stage 15, immunohistochemistry) PMID:18948419; (embryonic stage 14, immunohistochemistry) PMID:18948419; 1 more
- ovo (ovo): (embryonic stage 14, RNA in situ) PMID:27840106
- sqz (squeeze): (embryonic stage 13, immunohistochemistry) PMID:18948419
- svp (seven up): (embryonic stage 15, immunohistochemistry) PMID:18948419; (embryonic stage 14, immunohistochemistry) PMID:18948419

Further genes annotated to more specific terms (143):
abd-A, Abd-B, al, amon, Antp, ap, ara, ato, ATP7, bbg, bero, bon, brat, bun, Burs, Capa, cato, caup, CCAP, CCAP-R, CCHa2-R, CG5359, ChAT, Cirl, Con,
ct, dac, dar1, Ddc, Dh31, Dh44, dila, dimm, disco, Dnaaf3, Dnaaf4, Dnah3, Dnai2, dsx, e, eg, Egfr, elav, ems, en, eve, exex, fd3F, fkh, FMRFaR,
foxo, fru, futsch, gcm, Gpa2, Gpb5, Gr28a, Gr28b, Gr33a, Gr66a, Gr89a, gsb, gsb-n, ham, hb, heca, HGTX, hkb, hth, iav, IFT46, Ih, Ilp7, insc, Ir56a,
Ir76b, ITP, jing, Kdm2, kn, Kr, Lk, lncRNA:iab8, lov, Mad, MFS12, Mip, mir-iab-4, mir-iab-8, mthl3, mthl9, nan, nau, nerfin-1, nompC, nub, odd, Orcokinin, Oseg2, Pburs,
Pdf, pdm2, pdm3, Piezo, ple, pnr, pnt, Poxm, Poxn, ppk, RapGAP1, Rfx, Rh6, rho, RluA-1, robo1, Root, rpr, salm, sc, sca, Sdb, sens, shep, side-VI,
SK, skl, slou, smid, sna, tap, Ten-a, Ten-m, Trim9, TrpA1, tsh, Ubx, Ugt36A1, unpg, VGlut, Vsx1, Wnt2, zfh2

Structure: embryonic abdomen
Abdomen of the embryo.
Identifier: FBbt:00000171
Parent terms: is a abdomen; is a embryonic tagma
Child terms with annotated genes: embryonic abdominal segment (56); embryonic telson (11); embryonic nervous system of abdomen (103)
